Set: Enterovirus H capsid protein VP2
Species: Homo sapiens
Database: Enrichr library Virus-Host PPI P-HIPSTer 2020
Set type: human proteins that interact, or are predicted to interact, with a virus or viral protein
Resource: http://phipster.org/

Genes (49):
CFB, STAT1, SFN, CFHR4, SEZ6L, TP53, VCAM1, SELP, FN1, MASP2, SELL, YWHAZ, ICAM1, ICAM4, CFHR5, CSMD3, YWHAG, YWHAB, YWHAE, CFH, YWHAH, CD46, BRCA1, STAT3, CSMD2,
NPM1, NOTCH1, SVEP1, LILRB2, CSMD1, CSNK2A1, SUSD4, CD55, ELAVL1, C2, APP, B2M, C1S, EP300, C4BPA, ATM, GRB2, TAPBP, SEZ6L2, YWHAQ, FLNA, CD8A, SELE, SRC
